positive regulation of lymphocyte activation (GO:0051251)
Homo sapiens, miEAA, GO Annotations indirect mature

microRNAs (32):
- hsa-miR-6785-5p
- hsa-miR-4746-3p
- hsa-miR-30c-1-3p
- hsa-miR-377-5p
- hsa-miR-4768-5p
- hsa-miR-3614-5p
- hsa-miR-149-3p
- hsa-miR-6780a-5p
- hsa-miR-3689c
- hsa-miR-4284
- hsa-miR-4777-3p
- hsa-miR-6086
- hsa-miR-3689a-3p
- hsa-miR-6833-3p
- hsa-miR-887-5p
- hsa-miR-3689b-3p
- hsa-miR-5693
- hsa-miR-7106-5p
- hsa-miR-7977
- hsa-miR-6779-5p
- hsa-miR-4537
- hsa-miR-383-3p
- hsa-miR-6883-5p
- hsa-miR-6788-5p
- hsa-miR-4728-5p
- hsa-miR-1273h-5p
- hsa-miR-6799-5p
- hsa-miR-24-3p
- hsa-miR-30b-3p
- hsa-miR-6809-3p
- hsa-miR-6499-3p
- hsa-miR-30c-2-3p
